RP11-553L6.5
Homo sapiens, miEAA, NPInter mature

microRNAs (109):
- hsa-miR-410-3p
- hsa-miR-4735-5p
- hsa-miR-378i
- hsa-miR-33b-3p
- hsa-miR-382-5p
- hsa-miR-200b-5p
- hsa-miR-25-3p
- hsa-miR-499a-3p
- hsa-miR-378c
- hsa-miR-372-3p
- hsa-miR-429
- hsa-miR-224-5p
- hsa-miR-378f
- hsa-miR-384
- hsa-miR-339-5p
- hsa-miR-378d
- hsa-miR-199a-5p
- hsa-miR-29b-2-5p
- hsa-miR-146b-5p
- hsa-miR-6835-3p
- hsa-miR-551a
- hsa-miR-329-3p
- hsa-miR-543
- hsa-miR-190a-5p
- hsa-miR-455-3p
- hsa-miR-370-3p
- hsa-miR-520d-5p
- hsa-miR-526b-3p
- hsa-miR-106a-3p
- hsa-miR-519d-3p
- hsa-miR-30e-3p
- hsa-miR-582-3p
- hsa-miR-129-2-3p
- hsa-miR-92b-3p
- hsa-miR-302b-3p
- hsa-miR-141-3p
- hsa-miR-33a-3p
- hsa-miR-670-5p
- hsa-miR-374b-3p
- hsa-miR-144-3p
- hsa-miR-323a-3p
- hsa-miR-147b-3p
- hsa-miR-376c-3p
- hsa-miR-29a-5p
- hsa-miR-320b
- hsa-miR-377-3p
- hsa-miR-330-3p
- hsa-miR-363-5p
- hsa-miR-520b-3p
- hsa-miR-92a-1-5p
- hsa-miR-876-5p
- hsa-miR-200c-3p
- hsa-miR-27b-3p
- hsa-miR-452-3p
- hsa-miR-302e
- hsa-miR-520a-5p
- hsa-miR-7153-5p
- hsa-miR-217-5p
- hsa-miR-300
- hsa-miR-378e
- hsa-miR-10a-3p
- hsa-miR-892c-3p
- hsa-miR-3681-3p
- hsa-miR-362-5p
- hsa-miR-520c-3p
- hsa-miR-378b
- hsa-miR-381-3p
- hsa-miR-520f-3p
- hsa-miR-93-3p
- hsa-miR-369-3p
- hsa-miR-20b-3p
- hsa-miR-551b-5p
- hsa-miR-520e-3p
- hsa-miR-30d-3p
- hsa-miR-18b-5p
- hsa-miR-216a-3p
- hsa-miR-1224-3p
- hsa-miR-4676-3p
- hsa-miR-302d-3p
- hsa-miR-488-3p
- hsa-miR-143-3p
- hsa-miR-371a-3p
- hsa-miR-373-3p
- hsa-miR-493-5p
- hsa-miR-106b-3p
- hsa-miR-378a-5p
- hsa-miR-378h
- hsa-miR-30b-3p
- hsa-miR-139-3p
- hsa-miR-138-2-3p
- hsa-miR-299-3p
- hsa-miR-335-3p
- hsa-miR-502-5p
- hsa-miR-129-5p
- hsa-miR-186-3p
- hsa-miR-367-3p
- hsa-miR-501-3p
- hsa-miR-409-5p
- hsa-miR-494-3p
- hsa-miR-422a
- hsa-miR-199b-5p
- hsa-miR-200a-5p
- hsa-miR-542-3p
- hsa-miR-146a-3p
- hsa-miR-18a-3p
- hsa-miR-10b-3p
- hsa-miR-375-3p
- hsa-miR-302a-3p
- hsa-miR-374a-3p
